Organism: Caenorhabditis elegans
Source: WormEnrichr library GO Molecular Function GeneRIF
Set type: genes linked to the term through PubMed papers that mention both

Genes (31):
ceh-16, cep-1, ces-1, dpl-1, efl-1, egl-5, fbf-1, fem-3, gld-1, icd-1, larp-1, lin-18, lin-35, mab-3, mec-3, mls-1, pal-1, pig-1, pop-1, puf-8, sel-12, sem-4, spr-3, spr-4, tra-1,
unc-3, unc-37, unc-55, unc-62, wdr-5.1, xol-1

Gene set: repressing transcription factor binding (GO:0070491)
